Transcription factor: LHX9 (LIM homeobox 9)
Species: Homo sapiens
Database: ChEA3, Enrichr query co-occurrence library
Content: the 300 genes that most often appear with the factor in gene lists submitted for enrichment analysis

Co-occurring genes (298):
NR2F2, ZIC1, PRRX1, LHX2, GBX2, SHOX2, EBF2, OSER1, GATA3, NR4A2, LPAR1, PTP4A3, PAX6, PROX1, EBF3, EBF1, AURKB, LEF1, EN1, BDNF, MECOM, CACNA1A, NCOA3, SLC6A2, CDH19,
MSX1, NELL2, TGFB2, TFAP2B, NR2F1, NFIA, ONECUT2, NRN1, TFAP2A, KIT, BCL11B, DLX1, EGR1, MEIS2, IRX3, POU4F1, IGFBP5, POU3F2, NR5A2, TBX15, DDR2, PLPPR3, COL3A1, PXDN, ZIC2,
ESRRG, VCAN, PITX2, HHAT, DLX2, DLEC1, KIF26B, NPPC, HMGA2, SOX11, MEIS1, EPHA4, NEUROD1, PDGFRA, TCF7L2, PAX3, ATF3, NHLH2, CYP26B1, SIX1, RGS16, AFF3, LOXL2, NPRL3, THBS1,
EMX2, TBX2, SLIT2, CXCL12, ANK1, RORA, OTX2, GRIK5, INHBA, NFIB, EGR2, FOS, EPHA5, ADAM12, HLX, EOMES, WNT5A, FST, NTNG2, INHBB, LHX8, PRDM16, IGFBP3, OTX1, CYP1B1,
COL11A1, NR4A3, FOXC1, SULF1, MRTFA, SOX9, BHLHE40, HOXD10, TINAGL1, ZIC4, TBX3, FOXP2, GATA2, LMX1B, IRX2, LMX1A, SATB2, FN1, PAPPA, EPHA3, LHX1, EFNA5, GREM1, COL12A1, COL1A1,
NTRK2, CCN1, ISL1, GFRA1, SOX2, SOX6, SERPINB8, ALX4, PAX7, CXXC1, RUNX1, VSIG2, DCN, PBX1, MLF2, MSX2, BHLHE22, RUNX1T1, DMRTA2, TWIST1, FOXG1, GLI2, CPA4, PENK, PLXNA2,
TMEFF2, LHX6, FGFR1, MAFB, NRP1, FOXC2, BCL11A, CCN2, ZFHX4, NEGR1, GDNF, DACH1, HMCN1, POU3F3, RGS2, ZFHX3, SIM1, LOX, GREM2, FAT4, DUSP4, EGR3, ROBO2, NPTX1, EYA1,
PCDH9, NPNT, IRX1, TNC, COL1A2, CADM1, MME, NEUROG2, FZD1, PRDM1, SP8, INSM1, UBA2, PCDH7, TWIST2, DLX5, FOXA1, MEF2C, FGFR2, SGK1, GATA6, PCDH10, SFRP2, KLF4, RELN,
BARHL2, CD44, GAD1, MAB21L1, PLAGL1, TAC1, ENPP2, FBN2, SEMA6D, PLPP3, EPHA7, IRX5, PDE10A, CACNA1E, ZEB2, PRDM8, PCDH17, NR2E1, KLHDC8A, CADPS2, SLC17A6, PTGS2, SERTAD4, SEMA3C, FZD9,
SOX5, KIRREL3, LGR5, RGS4, SFRP1, OSR2, VCAM1, DLK1, COL2A1, COL5A1, KIF5C, MGP, RGS18, DCLK1, GATA4, CDKN1A, NRG1, ALDH1A2, CXCR4, CCND2, FOXF2, NR4A1, BMP2, CHD6, AUTS2,
HOOK2, CDKN1C, FOXB1, EYA4, ESR1, KCNK2, HOOK1, CBLN1, ETV1, FLRT2, TBR1, CELSR1, WNT7B, NCKAP5, SULF2, GRIA2, FOSB, IGF2BP1, PITX1, UNCX, NFIX, ADM, SYT2, VIM, FRZB,
CELF2, DKK2, PAX9, EDNRB, ID3, EN2, PDZRN3, CDH13, UNC5B, CCL2, PCDH18, JUN, MN1, ONECUT1, GJA1, DSP, LRIG1, HEY1, PLXNC1, SIM2, WT1, ELAVL2, MEST
